# RNF13

Organism: Homo sapiens
Source: Harmonizome dataset Pathway Commons Protein-Protein Interactions
Set type: interacting protein
Association: protein-protein associations from low-throughput or high-throughput protein-protein interaction data
Measurement: association by data aggregation

ring finger protein 13. The protein encoded by this gene contains a RING zinc finger, a motif known to be involved in protein-protein interactions. The specific function of this gene has not yet been determined. Alternatively spliced transcript variants that encode the same protein have been reported. A pseudogene, which is also located on chromosome 3, has been defined for this gene. [provided by RefSeq, Jul 2008] (NCBI Entrez Gene Database, 11342)

Genes (14):
- CD63 (CD63 molecule)
- ERN1 (endoplasmic reticulum to nucleus signaling 1)
- LAMP2 (lysosome associated membrane protein 2)
- LMNB1 (lamin B1)
- PGRMC1 (progesterone receptor membrane component 1)
- SNAPIN (SNAP associated protein)
- UBC (ubiquitin C)
- UBE2D1 (ubiquitin conjugating enzyme E2 D1)
- UBE2D2 (ubiquitin conjugating enzyme E2 D2)
- UBE2D3 (ubiquitin conjugating enzyme E2 D3)
- UBE2D4 (ubiquitin conjugating enzyme E2 D4)
- UBE2E1 (ubiquitin conjugating enzyme E2 E1)
- UBE2E3 (ubiquitin conjugating enzyme E2 E3)
- UBE2N (ubiquitin conjugating enzyme E2 N)

Link: http://www.ncbi.nlm.nih.gov/gene/11342
